CMK
Homo sapiens, Harmonizome dataset COSMIC Cell Line Gene Mutation Profiles

Set type: cell line
Association: gene-cell line associations by mutation of gene in cell line
Measurement: gene mutation by data aggregation

Genes (910):
A1CF, AARSD1, ABCA1, ABCA3, ABCA4, ABCA5, ABCB5, ABCC3, ABCG1, ABHD14A, ABI3BP, ACACB, ACADVL, ACSF3, ACTN1, ACTN2, ACTR8, ACTRT3, ACY1, ADAM19, ADAM9, ADGB, ADGRA1, ADGRL1, ADGRL2,
AFAP1, AFDN, AFF4, AGAP3, AGAP6, AGAP7P, AGBL1, AGRN, AGTR1, AHNAK2, AKAP1, AKAP11, AKAP13, AKAP8L, AKT3, ALDH3B2, ALDH8A1, ALG11, ALMS1, ALPK1, AMER2, AMOTL1, AMOTL2, AMPH, AMZ2,
ANAPC5, ANGPT2, ANGPTL1, ANGPTL5, ANKFN1, ANKLE1, ANKRD20A4P, ANKRD30A, ANKRD34B, ANO3, ANXA13, AP5Z1, APC, APOM, ARFGEF3, ARHGEF12, ARHGEF18, ARID5B, ARSA, ARVCF, ASH2L, ASIC3, ASIC5, ASPSCR1, ASXL3,
ATAD3A, ATG2B, ATM, ATP10A, ATP1A1, ATP2A1, ATXN7L2, AUTS2, AXIN2, BABAM2, BAHCC1, BBX, BCAT1, BCL2L12, BIRC6, BLM, BLOC1S1, BLTP1, BLTP3A, BLZF1, BOLL, BRCA1, BRCA2, BRIP1, BSN,
BTBD9, C1QC, C1QTNF9B, C2, C2CD2, C5, CA10, CAB39, CACNA1H, CACNA1I, CACNA2D1, CAD, CALCR, CALR, CAPN15, CARMIL1, CASC3, CASS4, CATSPER1, CC2D1A, CCDC17, CCDC33, CCDC40, CCDC74B, CCDC88C,
CCL4L1, CCR5, CD244, CDC20B, CDC6, CDH8, CDHR3, CDK11B, CDKL3, CEACAM16, CELF4, CEP164, CEP350, CEP83, CERT1, CES3, CFAP44, CFAP46, CFAP57, CFAP65, CH25H, CHD6, CHGA, CHPF2, CHRND,
CHSY3, CIT, CLASP2, CLCA2, CLCN3, CLCN6, CLCNKA, CLDND1, CLIP1, CLN5, CLPS, CLSTN1, CLUH, CMAHP, CMPK2, CNBD1, CNST, CNTN4, CNTNAP2, COG6, COL11A1, COL18A1, COL21A1, COL27A1, COL28A1,
COL4A2, COL4A6, COL5A1, COL5A3, COL6A6, COMT, COQ8A, CORIN, CPAP, CPEB1, CPSF7, CREB3L3, CREM, CRIM1, CRIP3, CRYBG1, CSF3R, CSGALNACT1, CSMD1, CSPG4, CSPP1, CTAGE1, CTSW, CUL7, CXCR5,
CYLC1, CYP21A2, CYP2A6, CYP2J2, DCAF4L2, DCBLD2, DCHS1, DCLK2, DCST1, DCT, DCTN1, DCTN4, DCTN5, DDI2, DDX17, DDX52, DENND1B, DEPDC5, DERA, DGKH, DGKI, DHRS13, DHRS3, DHX38, DIAPH3,
DIMT1, DKK1, DLD, DLEC1, DMD, DNAH1, DNAH11, DNAH12, DNAH17, DNAH5, DNAJC17, DNALI1, DNM1, DOK1, DPH6, DPYSL5, DROSHA, DSG4, DTHD1, DTNBP1, DUS3L, DUSP16, DUSP19, DYRK2, DYSF,
ECE1, ECHDC3, EDAR, EFCAB5, EFCAB6, EIF2A, EIF2S1, EIF3A, EIF4G1, ELF1, ELFN1, ELK1, EMC3, EML3, ENG, ENGASE, EOGT, EPB41L1, EPHA3, EPPK1, ERBB3, ERBIN, ERLIN1, ESR1, ETV6,
EVC2, EXOC4, EXOSC4, EXPH5, EXTL3, FAM111A, FAM135B, FAM161A, FAM161B, FAM186B, FAM193B, FAM204A, FAM3D, FAM90A1, FAM90A20, FAT1, FAT3, FBLIM1, FCGBP, FCGR3A, FCGR3B, FCHO1, FCRL2, FER1L5, FGF23,
FGFR1, FHIP1B, FIG4, FIZ1, FLG2, FLNB, FLT1, FNDC3B, FOLR2, FOXC2, FOXK1, FOXN1, FOXP4, FREM1, FREM3, FRG2C, FRYL, FSIP1, FSTL4, FZD4, GABBR1, GALNT1, GALNT10, GALNT11, GALNT18,
GARNL3, GARS1, GAST, GATA1, GATA4, GATA6, GCKR, GDF3, GEMIN5, GIGYF2, GIMAP1, GIMAP5, GLB1L2, GLI3, GLI4, GMDS, GOLGA4, GOLGB1, GPATCH1, GPR151, GPR19, GPR3, GRAMD2B, H1-2, H2AC20,
H2AC7, H2BC15, H4C6, HACE1, HADHB, HBB, HECW1, HEPACAM2, HERC1, HGD, HGSNAT, HHATL, HMCN1, HNRNPA1, HNRNPU, HOMER2, HRNR, HSPA1L, HSPA9, HYDIN, ICAM3, ID1, IFNL2, IFT172, IGSF10,
IGSF22, INPP5B, INPP5K, INPPL1, IQCF2, IRAK3, IRF8, IRX2, ITGA1, ITGA7, ITGAD, ITGB6, ITIH6, ITPR1, ITPRID1, IWS1, JAG2, JAK2, JMJD8, KATNAL1, KCNE1, KCNK6, KCNMA1, KDM4B, KIAA1217,
KIAA1549, KIAA1671, KIAA1755, KIAA1958, KIF15, KIF3B, KIF6, KIF9, KIFC2, KL, KLC3, KLF4, KLHL1, KLK4, KNTC1, KRT10, KRT39, KRT74, KRTAP26-1, KTN1, LAMA4, LAMA5, LAMC1, LCOR, LCTL,
LDLRAD1, LEPR, LGALS4, LINC00336, LIPI, LIX1, LMAN1, LNP1, LRIF1, LRP10, LRP2, LRP2BP, LRP4, LRRC37A3, LRRC49, LRRIQ1, LTBP4, LTN1, LY6G6D, LYG2, MAB21L1, MADD, MAEA, MAGEB6, MAMDC4,
MAP3K5, MAP3K7, MAT1A, MATR3, MCM10, MDC1, MDP1, ME1, MED25, MEF2D, MEFV, MFAP3L, MID2, MIER1, MINDY2, MKI67, MKX, MMP14, MMS19, MOSPD1, MPDZ, MRPL1, MRPL3, MRPL37, MRPL9,
MRPS11, MRPS31, MRS2, MSANTD2, MSMO1, MTMR14, MUC16, MUC4, MYH14, MYH15, MYH2, MYH3, MYO1A, MYO1E, MYOCD, MYT1L, MZF1, NAP1L3, NAPRT, NARS2, NAT2, NAT8, NBAS, NBEAL2, NCAM2,
NCOR1, NCSTN, NEFH, NFATC1, NFIA, NGEF, NHLRC2, NHSL1, NHSL3, NIBAN3, NLGN4Y, NLRP5, NLRP7, NOC4L, NOM1, NOTCH2, NOX3, NRAP, NRG1, NRG3, NRXN1, NSUN6, NTRK2, NUBP2, NUDT8,
NUFIP1, NUP37, NUP62, NUPR1, NXPE2, NXPE3, NXPH2, OBSCN, OCIAD1, ODF2L, OIP5, OLFML1, OLR1, OPA1, OPTN, OR10H3, OR10K2, OR1L4, OR2A4, OR2T2, OR2T34, OR2W1, OR2Y1, OR51I1, OR52B6,
OR5AR1, OR5H6, OR5K1, OR7A5, OR8D1, OSBPL6, OSGEP, OTUD3, P2RX2, P2RX6, P4HB, PABPN1, PACS2, PADI4, PAFAH2, PAK1IP1, PAK5, PALLD, PAM, PANK1, PARM1, PARP10, PARP2, PASK, PAX5,
PCCB, PCDH1, PCDHA3, PCDHB16, PCDHB2, PCDHB3, PCDHB4, PCDHGA12, PCDHGA7, PCNT, PCOLCE, PCSK2, PCSK5, PCSK6, PCSK9, PDCD11, PDCD4, PDCD6IP, PDE11A, PDE1A, PDPN, PDXDC2P-NPIPB14P, PER3, PFAS, PGM2,
PHF14, PHF20, PHGDH, PHKB, PHKG1, PHRF1, PIGG, PIK3R3, PIP, PIP4K2A, PKD1L1, PKD2L1, PKHD1L1, PKN1, PKNOX1, PLA1A, PLAGL2, PLCZ1, PLEC, PLEKHG1, PLXNA2, PLXNA3, PMEL, PNCK, PNPT1,
POLE, POLG, POLRMT, POM121, POTEA, PPARA, PPIC, PPIG, PPL, PPP1R12A, PPP1R18, PRB1, PRB4, PRF1, PRKACG, PRKAR1A, PRKRIP1, PROM1, PRPF31, PRRC1, PTGES3L-AARSD1, PTPRE, PUM2, PYGB, QKI,
QSOX1, RAB33B, RAC1, RAD50, RAP2A, RARRES1, RASAL1, RBM10, RBM12, RBM28, RBM46, RBM7, RDH12, RECK, RECQL4, RELN, RFPL1, RFWD3, RFX5, RFX7, RGR, RGS8, RHOBTB1, RHOBTB3, RIPK4,
RNASE13, RND2, RNF144B, RNF20, RNF207, RNF213, RNF40, RNFT2, RNLS, ROCK2, RPL32, RPL7, RPS18, RRP1, RTCA, RXFP3, SAE1, SARS1, SATB2, SCAP, SCN11A, SCN1A, SEBOX, SELENOV, SEMA3G,
SENP6, SEPTIN11, SERPINA3, SH3BGR, SHTN1, SIGLEC1, SIGLEC16, SIK1, SIK3, SIM1, SIPA1, SLA, SLC12A2, SLC13A4, SLC25A24, SLC26A3, SLC26A9, SLC36A3, SLC37A1, SLC38A1, SLC39A2, SLC47A1, SLC4A11, SLC4A1AP, SLC4A7,
SLC5A12, SLC5A6, SLC6A11, SLC6A5, SLC75A1, SLC7A2, SLC9D1, SLFN12L, SLITRK2, SLITRK5, SMARCAD1, SMNDC1, SNTG1, SNTG2, SNX21, SOHLH2, SORCS2, SORCS3, SOX5, SP6, SPATA7, SPC24, SPNS2, SPTBN5, SREK1,
SRP72, SRPK1, SRRM1, ST13, ST8SIA3, STAB1, STAT5B, STIL, STK16, STON1-GTF2A1L, STRAP, STYXL2, SULF2, SULT1C2, SULT2B1, SUN2, SV2A, SWAP70, SYCP1, SYNE1, SYNE2, SYNJ2, SYT12, TACC2, TAF2,
TAS1R3, TAS2R13, TBC1D31, TBC1D9, TDRD5, TECPR1, TEX2, TFB2M, TFDP2, TGFB1I1, TGOLN2, TGS1, THAP9, THBS1, TIGD3, TJP1, TLE2, TLR1, TMEM222, TMEM38A, TMTC3, TMX3, TNFAIP1, TNFRSF8, TNNI3K,
TNRC6B, TNXB, TP53, TP63, TPCN1, TPTE2, TRAK1, TRIM14, TRIM17, TRIM28, TRIM29, TRIM4, TRIM64B, TRIM65, TRIM71, TRIP12, TRMT9B, TRPM2, TSHZ1, TSKS, TSPAN14, TSPAN31, TSPOAP1, TTC12, TTC39A,
TTN, TTYH1, TUBGCP4, TULP4, TUT7, TXNIP, TXNRD3, UBA6, UBAP2, UBE4B, UNC13C, UNC5B, UNC5CL, UNC5D, UNC80, USH2A, USP17L2, USP24, USP35, USP37, VCAN, VCL, VEPH1, VN1R4, VPS13A,
VPS13B, VPS26A, VPS52, VSIG8, WDR12, WDR45B, WDR6, WDR73, WNT3A, WWP1, XIAP, XRN1, YEATS2, ZBP1, ZBTB7A, ZC2HC1C, ZC3H6, ZCCHC14, ZDHHC22, ZDHHC5, ZFHX2, ZFPM1, ZKSCAN7, ZKSCAN8, ZMIZ1,
ZMYM6, ZNF134, ZNF142, ZNF225, ZNF250, ZNF263, ZNF277, ZNF292, ZNF324, ZNF335, ZNF341, ZNF347, ZNF365, ZNF407, ZNF41, ZNF419, ZNF423, ZNF441, ZNF442, ZNF521, ZNF556, ZNF568, ZNF609, ZNF624, ZNF638,
ZNF737, ZNF746, ZNF780A, ZNF784, ZNF792, ZNF841, ZNF860, ZP4, ZPR1, ZSCAN25
